Set: Signaling events mediated by HDAC Class II
Species: Homo sapiens
Database: Harmonizome dataset PID Pathways
Link: http://public.ndexbio.org/#/network/a1da5607-6195-11e5-8ac5-06603eb7f303
Set type: pathway
Association: protein-pathway associations from curated pathways
Measurement: association by literature curation

Genes (34):
- ANKRA2 (ankyrin repeat family A member 2)
- BCL6 (BCL6 transcription repressor)
- BCOR (BCL6 corepressor)
- CAMK4 (calcium/calmodulin dependent protein kinase IV)
- ESR1 (estrogen receptor 1)
- GATA1 (GATA binding protein 1)
- GATA2 (GATA binding protein 2)
- GNB1 (G protein subunit beta 1)
- GNG2 (G protein subunit gamma 2)
- GRK2 (G protein-coupled receptor kinase 2)
- HDAC10 (histone deacetylase 10)
- HDAC11 (histone deacetylase 11)
- HDAC3 (histone deacetylase 3)
- HDAC4 (histone deacetylase 4)
- HDAC5 (histone deacetylase 5)
- HDAC6 (histone deacetylase 6)
- HDAC7 (histone deacetylase 7)
- HDAC9 (histone deacetylase 9)
- HSP90AA1 (heat shock protein 90 alpha family class A member 1)
- MEF2C (myocyte enhancer factor 2C)
- NCOR2 (nuclear receptor corepressor 2)
- NR3C1 (nuclear receptor subfamily 3 group C member 1)
- RAN (RAN, member RAS oncogene family)
- RANBP2 (RAN binding protein 2)
- RANGAP1 (Ran GTPase activating protein 1)
- RFXANK (regulatory factor X associated ankyrin containing protein)
- SRF (serum response factor)
- SUMO1 (small ubiquitin like modifier 1)
- TUBA1B (tubulin alpha 1b)
- TUBB2A (tubulin beta 2A class IIa)
- UBE2I (ubiquitin conjugating enzyme E2 I)
- XPO1 (exportin 1)
- YWHAB (tyrosine 3-monooxygenase/tryptophan 5-monooxygenase activation protein beta)
- YWHAE (tyrosine 3-monooxygenase/tryptophan 5-monooxygenase activation protein epsilon)
